MAGEL2 (Homo sapiens): relations recorded in MSigDB transcription factor motif sets

MAGEL2 has its expression controlled by EBF2; NF1; TCF3; TP53; XBP1.